Organism: Homo sapiens
Source: Rat Genome Database disease ontology annotations
Evidence codes: IAGP association of genotype and phenotype

Genes annotated directly (2):
- PSTPIP1 (proline-serine-threonine phosphatase interacting protein 1): IAGP from ClinVar PMID:28492532
- SCN11A (sodium voltage-gated channel alpha subunit 11): IAGP from ClinVar

Further genes annotated to more specific terms (1):
PRG4

Disease: neurogenic arthropathy
Chronic progressive degeneration of the stress-bearing portion of a joint, with bizarre hypertrophic changes at the periphery. It is probably a complication of a variety of neurologic disorders, particularly TABES DORSALIS, involving loss of sensation, which leads to relaxation of supporting structures and chronic instability of the joint. (Dorland, 27th ed)
Identifier: DOID:14286
Synonyms: arthropathy associated with neurological disorder; Charcot's arthropathy; Charcot's Joint; Charcot Joint; Neurogenic Arthropathies; Neuropathic arthropathy
Parent terms: is a arthropathy
Child terms with annotated genes: camptodactyly-arthropathy-coxa vara-pericarditis syndrome (1)
